Organism: Rattus norvegicus
Source: Rat Genome Database Pathway Ontology annotations
Evidence codes: IEA electronic annotation

Genes annotated directly: IEA from KEGG (98):
Actn1 Actn2 Actn3 Actn4 Adcy1 Arg1 Arg2 C8a C8b C8g C9 Casp3 Cd14 Cd1d1 Col11a1 Col11a2 Col1a1 Col1a2 Col2a1 Col3a1 Col4a1 Col4a2 Col4a5 Col5a1 Col5a2
Col5a3 Csf2 Ctsg Fn1 Gna11 Gna14 Gna15 Gnal Gnaq Gnas Hspb1 Ifng Il10 Il12a Il12b Il1b Il1r1 Il1r2 Il6 Itgam Itgb2 Lama1 Lama2 Lama5 Lamb2
Lamb3 Lamc1 Lamc2 Lamc3 Mcpt8l2 Mcpt8l3 Muc2 Nfkb1 Nos2 Pik3ca Pik3cb Pik3cd Pik3r1 Pik3r2 Pik3r3 Pik3r5 Plcb1 Plcb2 Plcb3 Plcb4 Prkaca Prkacb Prkca Prkcb Prkcg
Prkx Ptk2 Rab5a Rab5b Rab5c Rab7a Rab7b Rela Serpinb10 Serpinb13 Serpinb1a Serpinb1b Serpinb2 Serpinb3a Serpinb6b Serpinb9 Tgfb1 Tgfb2 Tgfb3 Tlr2 Tlr4 Tnf Vcl

Pathway: Entamoebiasis pathway
Entamoeba histolyca is a protozoan parasite that is the causative agent of amoebiasis which affects the intestinal tissue leading to severe dysentery and ulcerations. It can also infect other tissues such as the liver and to a lesser extent the brain, lungs and spleen.
Identifier: PW:0001053
Synonyms: amoebiasis infection pathway; Entamoeba histolyca infection pathway
Parent terms: is a infectious disease pathway
